nucleoli
Homo sapiens, Harmonizome dataset GeneRIF Biological Term Annotations

Set type: biological term
Association: gene-biological term associations from literature-supported statements describing functions of genes
Measurement: association by literature curation

Genes (53):
AGAP2, C9orf72, CCND1, CDKN2A, COIL, ENDOV, FBL, FBXW7, FEN1, GNL3, HSPA2, HSPA8, HTT, IGF1, KDM2A, LMNB1, LRRC4, MYC, MYO5B, NBN, NKRF, NPM1, NUCLEOLIN, OGG1, PHAX,
PML, PPP1CB, PRKDC, PTHLH, RAB34, RAD51, RAD9B, RPL11, RPL5, RPLP0, RPS9, SENP3, SIRT6, SMN1, SNORD3A, SNU13, TCOF1, TERT, TP53, TUBG1, UBTF, USP36, WDR46, WRAP53, WRN,
XPO1, YBX1, ZCCHC17
